# Leishmaniasis, Cutaneous

Organism: Homo sapiens
Source: Harmonizome dataset HuGE Navigator Gene-Phenotype Associations
Set type: phenotype
Association: gene-phenotype associations by automated GWAS curation
Measurement: genetic association by text-mining

Genes (38):
IL6, IFNG, FCN2, TGFBR2, SMAD3, HLA-DQA1, HLA-DPB1, HLA-DQB1, FCGR2A, CTLA4, HLA-DRB1, IL1B, FLI1, IFNGR1, HLA-A, TLR2, CXCL8, CCR5, LTA, IL1RN, CCL2, SMAD2, CXCR1, SMAD4, FLII,
TNF, SMAD7, TNFRSF8, TGFBR1, HLA-DPA1, IL4, TGFB1, IL10, TLR4, CCN2, HLA-B, CXCR2, SLC11A1
